# negative regulation of ovulation

Organism: Mus musculus
Source: Gene Ontology annotations
Aspect: biological process
Evidence codes: IMP mutant phenotype

Any process that stops, prevents, or reduces the frequency, rate or extent of ovulation, the release of a mature ovum/oocyte from an ovary.

Genes annotated directly (1):
- Gpr149 (G protein-coupled receptor 149): acts upstream of or within, IMP PMID:19887567

Identifier: GO:0060280
Parent terms: is a negative regulation of multicellular organismal process; is a regulation of ovulation; is a negative regulation of reproductive process
Regulates: negatively regulates ovulation
